Compound: bromo-deaza-SAH
Species: Homo sapiens
Database: Probes & Drugs

Targets (5):
- DNMT1 (DNA methyltransferase 1): inhibitor; biochemical pActivity 6.02
- DOT1L (DOT1 like histone lysine methyltransferase): inhibitor; biochemical pActivity 7.26
- NNMT (nicotinamide N-methyltransferase): biochemical pActivity 5.97
- PRMT3 (protein arginine methyltransferase 3): biochemical pActivity 5.79
- PRMT5 (protein arginine methyltransferase 5): biochemical pActivity 5.79
